Organism: Macaca mulatta
Source: Gene Ontology annotations
Aspect: molecular function
Evidence codes: IEA electronic annotation

Genes annotated directly (1):
- TXNRD1: enables, IEA

GO term: methylselenol reductase activity
Catalysis of the reaction: NADPH + H+ + CH3SeOH = NADP+ + CH3SeH + H2O.
Identifier: GO:0098625
Parent terms: is a oxidoreductase activity, acting on NAD(P)H
